Astroglial–microglial cell, Brain
Mus musculus, CellMarker 2.0

Papers: Prostaglandin EP2 receptor antagonist ameliorates neuroinflammation in a two-hit mouse model of Alzheimer's disease. Journal of neuroinflammation 2021 (PMID 34801055)
Tissue: Brain
Condition: normal

Marker genes (4):
- S110B: experiment (PMID 34801055)
- Itgam (integrin alpha M): experiment (PMID 34801055)
- Gfap (glial fibrillary acidic protein): experiment (PMID 34801055)
- Iba1 (induction of brown adipocytes 1): experiment (PMID 34801055)
